GO term: hypoxanthine metabolic process
Species: Bos taurus
Database: Gene Ontology annotations
Description: The chemical reactions and pathways involving hypoxanthine, 6-hydroxy purine, an intermediate in the degradation of adenylate. Its ribonucleoside is known as inosine and its ribonucleotide as inosinate.
Identifier: GO:0046100
Synonyms: hypoxanthine metabolism
Parent terms: is a purine nucleobase metabolic process
Child terms with annotated genes: hypoxanthine catabolic process (1); hypoxanthine biosynthetic process (3)
Aspect: biological process
Evidence codes: IBA biological aspect of ancestor; IEA electronic annotation; ISS sequence or structural similarity

Genes annotated directly (3):
- E1BA06: involved in, IBA; IEA
- HPRT1 (hypoxanthine phosphoribosyltransferase 1): involved in, ISS; IBA; IEA
- LOC510369 (hypoxanthine-guanine phosphoribosyltransferase): involved in, IEA

Further genes annotated to more specific terms (3):
ADA, PRPS1, URAD
